neurotransmitter receptor activity
Bos taurus, Gene Ontology annotations

Combining with a neurotransmitter and transmitting the signal to initiate a change in cell activity.

Identifier: GO:0030594
Parent terms: is a signaling receptor activity
Child terms with annotated genes: transmitter-gated channel activity (55); postsynaptic neurotransmitter receptor activity (28); G protein-coupled neurotransmitter receptor activity (11)
Aspect: molecular function
Evidence codes: IBA biological aspect of ancestor; IEA electronic annotation

Genes annotated directly (2):
- CHRNE (cholinergic receptor nicotinic epsilon subunit): enables, IEA
- P2RY11 (purinergic receptor P2Y11): enables, IBA; IEA

Genes annotated directly: enables, IBA (13):
HRH3, HRH4, HTR1A, HTR1B, HTR1D, HTR1E, HTR1F, HTR2A, HTR2B, HTR5A, HTR5B, HTR6, TAAR8

Further genes annotated to more specific terms (70):
ADRB1, ANXA9, CHRM1, CHRM2, CHRM3, CHRM4, CHRM5, CHRNA1, CHRNA10, CHRNA2, CHRNA3, CHRNA4, CHRNA5, CHRNA6, CHRNA7, CHRNA9, CHRNB1, CHRNB2, CHRNB3, CHRNB4, CHRND, CHRNG, DRD1, DRD2, DRD3,
DRD4, DRD5, GABBR1, GABRA1, GABRA2, GABRA3, GABRA4, GABRA5, GABRA6, GABRB1, GABRB2, GABRE, GABRG1, GABRG2, GABRP, GABRQ, GABRR2, GABRR3, GLRA1, GLRA3, GLRA4, GLRB, GPR158, GRIA1, GRIA2,
GRIA3, GRIA4, GRID2, GRIK3, GRIK4, GRIK5, GRIN1, GRIN2A, GRIN2B, GRIN2C, GRIN2D, GRIN3A, GRIN3B, GRM1, HTR3A, HTR3B, HTR3C, KCTD8, LOC112441549, LOC616094
